Organism: Rattus norvegicus
Source: Gene Ontology annotations
Aspect: biological process
Evidence codes: IEA electronic annotation; ISO sequence orthology; ISS sequence or structural similarity

Genes annotated directly (2):
- Prkn (parkin RBR E3 ubiquitin protein ligase): involved in, IEA; ISO
- Timm23 (translocase of inner mitochondrial membrane 23): involved in, ISS; ISO

Genes annotated directly: involved in, ISO (4):
- Hdac6 (histone deacetylase 6)
- Mfn2 (mitofusin 2)
- Optn (optineurin)
- Smurf1 (SMAD specific E3 ubiquitin protein ligase 1)

GO term: type 2 mitophagy
The selective autophagy process in which a mitochondrion is degraded by macroautophagy in a process initiated by mitochondrial depolarization (mtDepo) followed by Parkin binding, and ubiquitination of outer membrane proteins, to remove potentially harm-inducing dysfunctional/damaged mitochondria.
Identifier: GO:0061734
Synonyms: Park2-mediated mitophagy in response to mitochondrial depolarization; parkin-mediated mitophagy in response to mitochondrial depolarization; PRKN-mediated mitophagy in response to mitochondrial depolarization
Parent terms: is a mitophagy
